Organism: Dictyostelium discoideum
Source: Gene Ontology annotations
Aspect: cellular component
Evidence codes: IBA biological aspect of ancestor; IEA electronic annotation

Genes annotated directly (2):
- DDB_G0275089 (hypothetical protein): is active in, IBA
- DDB_G0288547 (hypothetical protein): located in, IEA

GO term: Cajal body
A class of nuclear body, first seen after silver staining by Ramon y Cajal in 1903, enriched in small nuclear ribonucleoproteins, and certain general RNA polymerase II transcription factors; ultrastructurally, they appear as a tangle of coiled, electron-dense threads roughly 0.5 micrometers in diameter; involved in aspects of snRNP biogenesis; the protein coilin serves as a marker for Cajal bodies. Some argue that Cajal bodies are the sites for preassembly of transcriptosomes, unitary particles involved in transcription and processing of RNA.
Identifier: GO:0015030
Synonyms: coiled body
Parent terms: is a nuclear ribonucleoprotein granule
